GO term: nephric duct formation
Species: Sus scrofa
Database: Gene Ontology annotations
Description: The developmental process pertaining to the initial formation of a nephric duct. A nephric duct is a tube that drains a primitive kidney.
Identifier: GO:0072179
Parent terms: is a epithelial tube formation; part of nephric duct morphogenesis
Aspect: biological process
Evidence codes: IEA electronic annotation

Genes annotated directly (1):
- GATA3 (GATA binding protein 3): involved in, IEA
